# Alagille syndrome pathway

Organism: Rattus norvegicus
Source: Rat Genome Database Pathway Ontology annotations
Evidence codes: ISS sequence or structural similarity

Alagille syndrome is a developmental disease characterized by defects in heart, as well as liver, skeleton and eye. Abnormalities of the central nervous system are also found. The disease is associated with mutations across the entire Jag1 gene.

Genes annotated directly (1):
- Jag1 (jagged canonical Notch ligand 1): ISS PMID:15057910

Identifier: PW:0000349
Parent terms: is a congenital heart defects pathway
